Transcription factor: MXD3 (MAX dimerization protein 3)
Species: Homo sapiens
Database: ChEA3 tissue library, lymphatic
Content: genes co-expressed with the factor in samples of this tissue

Co-expressed genes (300):
MRPL52, GCHFR, CKS2, COPE, MND1, CCDC167, IMP4, MRPL53, PSMC4, THOC6, DNAJC17, CENPM, UBXN11, UQCC2, UBE2C, TRPT1, TIMM13, PCLAF, EXOSC5, SNRPD1, AURKB, RPA3, COPS7B, PKMYT1, DYNC2I2,
MAGOH, DUT, BLOC1S2, PSMD9, MIF, CDCA3, RPS23P6, SERF2, CHCHD1, PSENEN, NDUFA3, DDTL, DDX41, RPLP1, POLR2J, PMF1, ACTBP2, LSM4, BOLA2, LSM2, KIF22, HMGB2, MTF2, UQCR10, LSM7,
CDC45, ARPC5L, CDKN3, LSM10, RP11-718B12.1, GINS2, CCNB2, ARPC3, TMEM160, BLOC1S1, MRPL55, AP000797.1, POP5, PDRG1, GTSE1, H2AC25, H2AC10P, MRPL47, MRPS15, BIRC5, PTTG1, UQCC3, SNRPG, NUF2, RPL26P37,
BBLN, OTUB1, MRPL23, NUSAP1, RPL5P8, NAA10, SKA1, TRIM59, COQ4, TK1, RP11-451M19.2, JMJD4, RSPH9, CTD-2186M15.1, CTD-2290C23.2, RP11-481K9.4, ANKRD54, CCNB1, LSM5, RP11-43P5.1, AC093142.2, ATP5MG, BOLA3, SIVA1, RP11-343B5.1,
AP1M1, RPL17P1, CTC-431G16.3, POP7, COX5A, AF131215.1, RPS4XP19, RPS28, RP3-406A7.3, PIN4P1, RP1-146I3.1, CIMIP2A, HMGB3P31, RP11-430C1.2, RPSAP28, RP11-229A12.2, RP11-389O22.4, AC092569.2, RANP5, RPS8P6, COX5BP1, FSAF1, RTRAF, ACTBL2, RP3-417G15.1,
AC016712.2, DMC1, SNRNP25, RPS4XP20, UBE2D3P1, RP11-329A14.2, SGO2, RPL31P35, ELOB, RP4-570O12.2, LRR1, RP11-359H3.1, RP4-612B18.1, CTC-661I16.2, RP4-803A2.1, RP11-1042B17.2, FOXRED1, CTC-559E9.2, RP11-193E15.4, SELENOH, RP11-490K7.1, H2AX, HMGN2P40, WDR83, ZDHHC12,
RP11-478H16.1, AC114755.4, CKS1BP5, PABPC3, RPL10P1, RPL10, GAPDHP63, RP3-510O8.3, HMGB3P11, HNRNPA1P46, RP11-829H16.2, CDCA7, ARL6IP1P1, SCAND1, RPS23P7, C21orf58, RP11-7F17.1, HNRNPKP3, RP11-543E8.2, NT5C, GLRX3, RP11-758G22.1, EXOSC3, SEPTIN7P8, RPL31P59,
CORO1A, HJURP, RP5-836E8.1, MCTS1, RP11-864N7.2, RP11-570G20.1, TREX1, EXOSC1, LAMTOR2, RP11-166J22.1, RP11-221H10.2, RP11-92C4.4, SUMO2, RNASEK-C17orf49, SFT2D1, RP11-471G13.2, MRPL57, RAD51, H3-5, HAUS8, MRPL27, RP11-672L10.5, SNRPGP8, WBP11P1, RPL34P1,
VPREB3, UBE2NL, MLST8, RAD9A, KB-1205A7.1, RPLP1P11, CCDC28B, EIF5AP2, MRPS11, TOR2A, TRAIP, ABT1, RP11-697N18.1, RP11-666O2.5, JPT1, RUVBL2, TRAPPC1, SNRPA, SHCBP1, ASF1B, CDCA8, RP11-1029M24.1, RPS17P2, APRT, BTF3P7,
RPSAP25, RNASEH2C, RP11-759L5.2, KGD4, FCF1P6, FERMT3, RP11-52I18.1, RPL4P3, SPOUT1, PAFAH1B3, RP11-753E22.2, TCF25, RP4-654C18.1, COPS6, TRAPPC2L, CTC-260F20.3, RBX1, RPL21P132, AC104076.2, RPS23P4, TRIM60, CCNA2, AC104651.2, RP11-458F8.3, TMEM223,
NPM1P52, SLC25A3, NPM1P43, RP3-339A18.3, PGLS, ORC6, DYNLL1P3, CTC-458A3.1, RPS8P3, TRAPPC5, RP3-476K8.4, RPS19P1, RP13-235E23.1, HSP90AB6P, MYL6P2, CTD-2061E19.1, KRTAP4-11, FAM133DP, RP11-177C12.4, NDUFAF3, CDK1, HNRNPF, HDDC3, NUCKS1P1, RP11-164H5.1,
RP11-87C12.2, RP11-296A18.5, RPL17P26, CLIC1P1, RP11-77P16.1, COPS5P1, RPL21P42, CYCSP22, RPL21P116, RP11-347C18.1, CDT1, SNRPCP15, RP11-215P8.1, RPL21P13, EIPR1, RP11-388B24.4, CTD-2122P11.1, RPL17P22, CYCSP1, FSCN3, MRPL14, RPL4P4, PPIAP23, PPIL3, CHCHD3P1
